Organism: Homo sapiens
Source: Enrichr library DisGeNET
Set type: genes associated with a disease
Resource: https://www.disgenet.org

Genes (17):
- FBLN1 (fibulin 1)
- TNNT3 (troponin T3, fast skeletal type)
- FLNB (filamin B)
- NALCN (sodium leak channel, non-selective)
- FGFR3 (fibroblast growth factor receptor 3)
- MYH3 (myosin heavy chain 3)
- CHSY1 (chondroitin sulfate synthase 1)
- TBX4 (T-box transcription factor 4)
- POR (cytochrome p450 oxidoreductase)
- GDF5 (growth differentiation factor 5)
- SMOC1 (SPARC related modular calcium binding 1)
- LMBR1 (limb development membrane protein 1)
- TPM2 (tropomyosin 2)
- TNNI2 (troponin I2, fast skeletal type)
- MAP3K7 (mitogen-activated protein kinase kinase kinase 7)
- NOG (noggin)
- BMPR1B (bone morphogenetic protein receptor type 1B)

Gene set: Tarsal Coalition
